Organism: Rattus norvegicus
Source: Institute of Bioinformatics, Enrichment Map gene sets
Note: members projected from human orthologs

Genes (9):
Akt1 Bcl3 Mapk1 Nfkb1 Nfkb2 Rel Rela Tnfrsf8 Traf3

Pathway: TNFSF8
